Disease: mosaic variegated aneuploidy syndrome 3
Species: Mus musculus
Database: Alliance of Genome Resources disease annotations
Description: A mosaic variegated aneuploidy syndrome that has material basis in homozygous mutation in the TRIP13 gene on chromosome 5p15 that results in no detectable TRIP13 protein.
Identifier: DOID:0080689
Synonyms: MVA3
Parent terms: is a autosomal recessive disease; is a mosaic variegated aneuploidy syndrome
Evidence codes: IEA electronic annotation

Associated genes (1):
- Trip13 (thyroid hormone receptor interactor 13): implicated via orthology, IEA based on TRIP13 (Hsa)
